Organism: Homo sapiens
Source: Harmonizome dataset InterPro Predicted Protein Domain Annotations
Set type: protein domain
Association: protein-protein domain associations by sequence similarity to domain signatures
Measurement: association by computational motif search

Genes (9):
EEF1A1, EEF1A2, EIF2S3, GSPT1, GSPT2, GTPBP1, GTPBP2, HBS1L, TUFM

Set: Translation elongation factor EF1A/initiation factor IF2gamma, C-terminal
Link: https://www.ebi.ac.uk/interpro/entry/IPR009001
